Disease: Cockayne syndrome A
Species: Xenopus tropicalis
Database: Alliance of Genome Resources disease annotations
Description: A Cockayne syndrome that has material basis in homozygous or compound heterozygous mutation in the gene encoding the group 8 excision repair cross-complementing protein on chromosome 5q11.
Identifier: DOID:0080907
Synonyms: Cockayne syndrome, classical; Cockayne syndrome type 1; Cockayne syndrome type A; CSA; group A Cockayne syndrome; Type I Cockayne Syndrome
Parent terms: is a Cockayne syndrome
Evidence codes: IEA electronic annotation

Associated genes (1):
- ercc8 (excision repair cross-complementation group 8): implicated via orthology, IEA based on ERCC8 (Hsa)
